# ZNF606 (zinc finger protein 606)

Organism: Homo sapiens
Source: ChEA3 tissue library, circulatory
Content: genes co-expressed with the factor in samples of this tissue

Co-expressed genes (300):
ZNF555, ZNF426, SMAD4, ZNF254, ZNF224, TULP4, ZNF568, ZNF528, TDRD3, FBXL4, ZNF250, CARF, LRIG2, ZC3H6, CLK4, FBXW7, ZNF717, ANGEL2, ELF2, ZBTB10, ZNF234, SIRT5, ARIH1, ZNF546, DYRK1A,
JMY, ZNF780B, EPM2AIP1, TRIM13, ZNF780A, MORC3, PCMTD1, ZNF451, TNRC6B, ABRAXAS1, ERCC6L2, PLEKHA5, ZNF91, PTPN4, METTL15, CTD-2245F17.3, ZNF808, ZNF493, FBXL20, ZNF557, CUL5, ZFP62, TASOR, ZNF644, RUFY2,
MLH3, REST, GTF2IRD2B, POLI, ZNF875, MBTD1, ZNF626, TMEM106B, ZNF248, TTBK2, ZFP14, ZNF148, KANSL1L, MGA, RC3H1, ZNF570, ERBIN, AGO4, CCSER2, ZNF43, MED13, PAPOLG, PTBP2, THAP5, ZNF70,
PPM1A, NPHP3, ZFP82, ZNF264, KIAA1143, GPALPP1, ZNF83, PELI2, RABGAP1L, POLK, ZMYM2, ZNF280D, CREB1, ZNF490, ZNF638, ZNF660, ZNF33B, ZNF611, BKGD, ERCC4, ZNF383, ATAD2B, FNIP1, ZNF84, KIF27,
ZNF441, ZNF33A, ZNF841, PEX1, TCP11L2, ATG14, STRN3, CCDC144BP, APPBP2, UBR2, TTC17, PIAS2, FSD2, ZNF548, PIK3C3, SOS2, ARID2, SIKE1, ZNF677, POLR2M, ZNF583, CPLANE1, ZNF518A, HACE1, RNF152,
ZNF766, ZNF225, ZNF160, BRD10, ZNF136, GTF2IRD2, ZNF510, INPP5B, ZNF12, TBL1XR1, ZNF141, FEM1B, PCF11, NRDE2, VPS13A, ZNF506, ATXN1, FPGT-TNNI3K, SH3YL1, SP4, RHOT1, AGO3, ARHGAP12, NBEA, SBF2,
EFCAB13, KLHL24, ZNF667, ANKRD36C, TOGARAM1, ABCA5, ZNF844, BAZ2B, ZNF283, ZYG11B, HCFC2, PCM1, MYO9A, EXOC8, RO60, SENP6, ZNF605, MAGI2, ZNF382, ZNF791, XRN1, ZNF236, KLHDC1, RILPL1, ZNF654,
HAPSTR1, LIN7C, CCDC7, ZNF417, MTO1, ZNF891, PCMTD2, ANKRD26, AMY2B, SUDS3, TFDP2, CIPC, SCAI, ZNF252P, ZFP90, RBM12B, PRKY, ZNF566, KRABD5, ZNF652, MTHFD2L, DCUN1D4, ZNF529, ZNF776, ZRANB1,
ZNF674, GDAP2, ATRX, ZNF765, PROX1, ZNF37BP, WTIP, TMEM67, ZNF322, ZBED5, SWT1, CASD1, RP11-252A24.2, SMAD2, GABPB2, KLF12, ZFX, UBE3A, FBXO25, NEK1, SLC35A3, RBAK, ZNF621, DISC1, ZKSCAN3,
EPS15, STXBP4, ZDBF2, DPP8, ZNF486, BBX, ZNF8, MIER3, DOP1A, FAM227A, EPB41L4A, ZBTB41, MEF2A, TAS2R12P, ALDH6A1, KIAA0232, CNTLN, ARL5A, PBX1, NCOA1, ANKRD36, CBR4, CAPN7, PPP1R12A, RUFY3,
TRMT9B, ZNF345, ZFP30, APOBEC4, PRKD3, MAPKAPK5, SOCS6, ATF7IP, AP000857.2, ZNF829, DCAF16, CHD9, TBC1D12, ZNF623, E2F5, ZNF227, BMP2KL, BRWD1, DBT, OXR1, RSBN1, SLF2, RALGAPA1, TRPM7, RLF,
FER, RBM27, SCAND2P, ZDHHC17, N4BP2, ZNF790, ZNF704, ZNF329, FAXDC2, ADSS1, ZNF37A, ZNF836, SHPRH, CEP112, KDM5A, ZNF25, NHLRC2, ZNF134, DCUN1D1, AK9, ZNF24, TMEM65, ZBTB20, FGF12, CDK13
